Transcription factor: ZNF652 (zinc finger protein 652)
Species: Homo sapiens
Database: ChEA3 tissue library, adipose
Content: genes co-expressed with the factor in samples of this tissue

Co-expressed genes (300):
ZBTB20, ZNF333, SYCP3, STK31, INTS6, CDKL1, GPATCH2, PGBD4, TRIM72, CCR4, ZNF66, PPIAL4G, KCNJ3, DCLRE1C, ZNF527, CACNA1A, MYO15A, ZNF546, ZNF70, PCDHB1, LANCL3, PPIL6, RP11-38O23.4, SLX4IP, CELF5,
BTBD9, ELAVL3, MS4A10, SPATA17, SLC25A48, CYCSP35, CTD-2062F14.2, GBP1P1, SLC60A2P1, C16orf54, RNASEH2B, PPM1N, LRRC37A, MIA2, RPGRIP1, FGF8, MMACHC, ALG14, BCDIN3D, AC091493.1, GDPGP1, RP11-43P5.1, SLC30A7, B3GAT2, CFAP157,
RSRC1, ZNF280B, PARD6B, RAD51C, CD47, DPP6, CD3G, RP4-569D19.5, SPATA4, FGF18, GPR85, ZNF284, MARVELD2, MARVELD3, EFR3B, VRK3, GPR35, STRIP2, SDC3, KCNMB1, CDC42SE1, UBTFL9, ZNF268, PAK3, SHOX,
TTC39C, ZSWIM1, GJD2, ZNF578, FAM76A, EMX2, SLC15A1, SLC26A4, RBM41, RPS3AP46, CNKSR2, ERCC4, RP11-628J14.1, MIR1915HG, CNNM2, SHISA2, ZNF836, TIAL1, SAMD12, RPS2P45, PCNX2, SYT12, RIPPLY3, HNF1B, LLNLF-187D8.1,
HMGN1P14, RP11-473P24.2, AFMID, TIMM50, RP11-354K4.1, KAT7, KIAA1210, CELF4, RP11-93O17.2, WNT3, ZNF100, CPNE5, PCDHB9, KCNMB4, MYO3B, SERAC1, SLITRK5, PRRT2, FAM234B, GRM3, RP11-334E6.2, SCUBE1, SULT1A1, ACVR2B, HACE1,
SUZ12P1, ADRB1, CNR2, ZNG1E, ZNF506, PIGX, ZNF688, METTL2A, DCUN1D3, TRIM38, ADNP, RAD52, MYOG, CDH7, SFI1, PCSK6, DNMT3A, SCYL3, TOX4, ZNF414, PCDH17, RP11-350G24.2, AC000367.1, SHROOM1, MTHFD2P1,
MAFF, MPZL3, SLC41A2, GRIN2A, COA6, PRKN, DPF3, MIR9-1HG, MIMS1, SENP2, PLEKHA3, ETFBKMT, U2AF1L4, RP11-217O12.1, RIC3, MEMO1, RP11-480O10.2, TNFRSF13C, RAD54L2, WDR36, PIAS2, KXD1, TBC1D7, NHLRC2, STAG2,
GPR157, MS4A2, LRRC4C, FAM110D, KBTBD7, PDGFA, CCNI2, HDAC9, ARHGAP44, MIXL1, ASB15, BROX, NMD3, RP11-113I24.1, HINFP, VDAC1P8, NPFFR1, CTD-2369P2.10, ICA1L, PTGIR, LRRC69, CPEB1, TRIM59, RP5-994D16.11, EFCAB11,
ANKS1B, PITX1, ANK3, HEPACAM, NTNG1, MOGAT3, NUDT6, HSPA1B, HAUS5, SYT14, GCM1, ZNF570, DNASE1, GINS4, CTSLP2, WDR31, KCNJ15, FBXO21, SKIDA1, RAB12, ADH6, DR1, CEP41, RBM23, EFNA5,
AC073055.2, SRSF6, RND2, PDZD7, NCALD, SRCIN1, ARID3A, KAT8, GABBR2, CHST5, PDE11A, PXMP4, ZNF286B, MRPS23, BTBD7P1, KIN, RUNX3, KLLN, TBR1, RP11-484L7.1, FMR1, FANCD2, FAM110B, ZBTB8B, SLC25A45,
RGS9, OSBPL6, TNFSF13B, TAS2R3, AMER3, CEBPZOS, KCTD9P1, ARL4A, OTUD4P1, MYO9A, PIGR, RP11-820K3.2, CDIN1, IFT88, RP11-567O18.1, CFAP107, AC140076.1, SAG, SMIM18, LRRC19, RPL6P2, KB-1980E6.2, STXBP4, CD226, FBXO48,
CENPUP2, CYP1A2, RP11-423E7.1, MON1B, NCAM1, CCNL2P1, ZDHHC2, WI2-89927D4.1, TMEM144, FOXP2, GJA1P1, POU2F3, AC138517.6, BRD7P1, RP11-109N23.5, AC005752.10, RPS6KA6, RP4-673D20.6, RP1-179N16.3, OR7E55P, NIFKP4, AC008686.1, C10orf67, ABC7-42418200C9.1, SLC3A1
